immature T cell proliferation
Homo sapiens, Gene Ontology annotations

The expansion of an immature T cell population by cell division.

Identifier: GO:0033079
Parent terms: is a T cell proliferation
Aspect: biological process
Evidence codes: IDA direct assay

Genes annotated directly (2):
- CD209 (CD209 molecule): involved in, IDA PMID:10721994
- ICAM3 (intercellular adhesion molecule 3): involved in, IDA PMID:10721994
